Set: TG(22:5(4Z,7Z,10Z,13Z,16Z)/18:3(6Z,9Z,12Z)/22:5(4Z,7Z,10Z,13Z,16Z))
Species: Homo sapiens
Database: Harmonizome dataset HMDB Metabolites of Enzymes
Link: http://www.hmdb.ca/metabolites/HMDB55037
Set type: metabolite
Association: protein-metabolite associations by manual literature curation
Measurement: association by literature curation

Genes (34):
CEL, APOA4, LIPC, APOE, DGAT2, LIPF, LIPE, MTTP, PNPLA3, MGLL, SLC27A1, APOA5, CES1, P4HB, DGAT1, APOA1, MOGAT3, LIPG, LPL, MOGAT1, CD36, CPT2, CETP, PNLIP, CPT1A,
PNLIPRP2, APOC3, APOB, LIPA, PNPLA4, PNLIPRP1, MOGAT2, CPT1B, PLB1
